# FOSB (FosB proto-oncogene, AP-1 transcription factor subunit)

Organism: Homo sapiens
Source: TransmiR v3, literature

Activated microRNAs (2):
- hsa-mir-155: PMID 18048365
- hsa-mir-22: PMID 27889568
